ERBB3 messenger RNA (ERBB3 mRNA)
Therapeutic Target Database, literature-reported target

Gene: ERBB3
Synonyms: Tyrosine kinase-type cell surface receptor HER3 (mRNA); Receptor tyrosine-protein kinase erbB-3 (mRNA); Proto-oncogene-like protein c-ErbB-3 (mRNA); HER3 (mRNA); C-erbB3 (mRNA); C-erbB-3 protein (mRNA)
Class: mRNA target
EC number: EC 2.7.10.1
Function: Binds to neuregulin-1 (NRG1) and is activated by it; ligand-binding increases phosphorylation on tyrosine residues and promotes its association with the p85 subunit of phosphatidylinositol 3-kinase. May also be activated by CSPG5. Involved in the regulation of myeloid cell differentiation. Tyrosine-protein kinase that plays an essential role as cell surface receptor for neuregulins.

Drugs by highest clinical status
Investigative: EZN-3920 (inhibitor)
